Regulator: ECD (ecdysoneless cell cycle regulator)
Species: Homo sapiens
Database: RegNetwork

Targets (2):
NR3C1 GCGR
